# Hnf1a (HNF1 homeobox A)

Organism: Mus musculus
Source: RegNetwork

Targets (928):
1600023N17Rik, 1700034P13Rik, 1700039E22Rik, 1810008I18Rik, 2700069I18Rik, 2810405F15Rik, 2900052N01Rik, 3110039M20Rik, 4833419F23Rik, 4931429P17Rik, 4933427E11Rik, 4933431E20Rik, 4933440J02Rik, 5031425F14Rik, 9130015A21Rik, 9330179D12Rik, 9430021M05Rik, A330076C08Rik, A330102I10Rik, A430035B10Rik, A930001A20Rik, A930024E05Rik, AA986860, Abr, Acer3,
Adcy6, Add3, Adh4, Afm, Afp, Aga, Agr2, Ahctf1, Ahcyl2, AI428936, Alb, Aldh1a2, Aldob, Alx3, Ambp, Angptl7, Angptl8, Anks1b, Ano1, Ap1s2, Apeh, Apon, Aqp9, Arhgap29, Arhgap31,
Aspa, Atp2b2, Atp2c1, Atp5mg, Atp6v1g2, B130024G19Rik, B3galt1, Bag6, Bambi, Batf2, BB557941, BC022687, BC037704, Brwd3, C130021I20Rik, C4bp, C8a, C9, Ca2, Ca4, Calb2, Calcr, Capn11, Carmil1, Cbln4,
Ccdc125, Ccdc167, Ccs, Cdc42bpa, Cdc42ep4, Cdh1, Cdh16, Cdh17, Ces5a, Cfap299, Cfi, Chd1, Chrd, Chst15, Ckmt1, Clcf1, Clcn5, Cldn2, Clic1, Cltrn, Cmtr2, Cnksr3, Cntfr, Cntn1, Col4a6,
Cpt1b, Crb3, Creb5, Crlf1, Cspg4, Cst13, Ctnnb1, Cxxc4, D130009I18Rik, D630024D03Rik, D730050B12Rik, D830032E09Rik, Daam1, Dact1, Dad1, Dbpht2, Ddc, Ddx6, Dhx36, Disp3, Dkk1, Dlx6os1, Dlx6os2, Dmrtc2, Dmtn,
Dnai4, Dnajc14, Dnajc6, Dock3, Dpf3, Dscaml1, Dzip1l, E130018N17Rik, E130317F20Rik, E2f3, Eef1a2, Egln2, Eif1ax, Elavl4, Elp5, Emx1, Emx2, Emx2os, Enox1, Epha7, Ephb3, Ermp1, Errfi1, Ets2, F13a1,
Fabp1, Fam110a, Fam149a, Fam184b, Fam219a, Fam76b, Fbxl22, Fermt3, Fgf12, Fgfr4, Fhl1, Fibp, Fign, Folr1, Foxa3, Foxc1, Foxp2, Frmd5, Fxyd2, Fzd8, G530011O06Rik, G6pc1, Gabrd, Galnt7, Gata6,
Gc, Gch1, Gjb1, Gjb2, Gm10440, Gm10790, Gm10791, Gm12070, Gm14207, Gm15401, Gm16294, Gm19990, Gm4251, Gm5122, Gm5148, Gm614, Gm6878, Gm815, Gm9926, Gmnc, Gna12, Gne, Golt1a, Gpatch11, Gpc3,
Gpr50, Gpx1, Gpx2, Grk5, Grxcr1, Gtf2a1, Guca2a, Guca2b, Gucy2g, H2al1a, H2al1c, H2al1d, H2al1f, H2al1i, Habp2, Hao1, Hdac9, Hectd2os, Hes3, Hgfac, Hnf1b, Hnf4a, Hnf4g, Hoxa1, Hoxa10,
Hoxb2, Hoxb6, Hoxc13, Hrk, Hs3st3a1, Hs3st4, Hspe1, Htr3b, Htr4, Ibtk, Id4, Igsf11, Ihh, Ip6k2, Irf9, Kcnd3, Kcnip3, Kcnj16, Kcnk12, Kcnk9, Kcp, Kdm1b, Kifc3, Klc4, Klf9,
Klhl28, Klhl5, Klrg2, Krt2, Krt222, Krt25, Lad1, Lamb1, Lamtor5, Lcorl, Lefty2, Lfng, Lgals2, Limch1, Lipc, Lmbrd2, Lmo3, Lpp, Lrrc19, Lrrc69, Ltap1, Ltbp1, Lyg1, Lyrm9, Mapk14,
Marcks, Mcc, Mcu, Mdh2, Me1, Meg3, Meis2, Mesd, Met, Mia2, Mir105, Mir1186, Mir1190, Mir1192, Mir130c, Mir133a-1, Mir1892, Mir1894, Mir1903, Mir1907, Mir1946b, Mir1954, Mir1960, Mir1961, Mir1963,
Mir1971, Mir1983, Mir1a-2, Mir2137, Mir2139, Mir21b, Mir3075, Mir344i, Mir3470a, Mir3470b, Mir3473b, Mir350, Mir375, Mir378b, Mir3965, Mir3971, Mir421, Mir453, Mir467h, Mir484, Mir5104, Mir5106, Mir5110, Mir5116, Mir5123,
Mir5125, Mir5128, Mir5131, Mir568, Mir5710, Mir6244, Mir6335, Mir6336, Mir6340, Mir6342, Mir6343, Mir6346, Mir6352, Mir6353, Mir6358, Mir6359, Mir6360, Mir6361, Mir6365, Mir6366, Mir6368, Mir6374, Mir6375, Mir6377, Mir6378,
Mir6379, Mir6386, Mir6388, Mir6389, Mir6391, Mir6393, Mir6396, Mir6397, Mir6400, Mir6405, Mir6410, Mir6414, Mir6417, Mir6538, Mir6541, Mir678, Mir682, Mir684-2, Mir694, Mir695, Mir704, Mir705, Mir707, Mir717, Mir718,
Mir719, Mir759, Mir802, Mir804, Mir873b, Mir9-2, Mkln1, mmu-let-7b-3p, mmu-let-7b-5p, mmu-let-7c-2-3p, mmu-let-7c-5p, mmu-miR-100-3p, mmu-miR-100-5p, mmu-miR-101b-3p, mmu-miR-101b-5p, mmu-miR-106a-3p, mmu-miR-106a-5p, mmu-miR-106b-3p, mmu-miR-106b-5p, mmu-miR-10a-3p, mmu-miR-10a-5p, mmu-miR-10b-3p, mmu-miR-10b-5p, mmu-miR-1186a, mmu-miR-1186b,
mmu-miR-1198-3p, mmu-miR-1198-5p, mmu-miR-1199-3p, mmu-miR-1199-5p, mmu-miR-122-3p, mmu-miR-122-5p, mmu-miR-1224-3p, mmu-miR-124-3p, mmu-miR-124-5p, mmu-miR-1249-3p, mmu-miR-1249-5p, mmu-miR-1251-3p, mmu-miR-1251-5p, mmu-miR-125b-1-3p, mmu-miR-125b-5p, mmu-miR-128-1-5p, mmu-miR-128-3p, mmu-miR-130a-3p, mmu-miR-130a-5p, mmu-miR-133a-3p, mmu-miR-133a-5p, mmu-miR-133b-3p, mmu-miR-133b-5p, mmu-miR-134-3p, mmu-miR-134-5p,
mmu-miR-135a-2-3p, mmu-miR-135a-5p, mmu-miR-138-1-3p, mmu-miR-138-5p, mmu-miR-139-3p, mmu-miR-139-5p, mmu-miR-146b-3p, mmu-miR-146b-5p, mmu-miR-148b-3p, mmu-miR-148b-5p, mmu-miR-152-3p, mmu-miR-152-5p, mmu-miR-154-3p, mmu-miR-154-5p, mmu-miR-155-3p, mmu-miR-155-5p, mmu-miR-17-3p, mmu-miR-17-5p, mmu-miR-183-3p, mmu-miR-183-5p, mmu-miR-1843a-3p, mmu-miR-1843a-5p, mmu-miR-185-3p, mmu-miR-185-5p, mmu-miR-187-3p,
mmu-miR-187-5p, mmu-miR-1894-3p, mmu-miR-1894-5p, mmu-miR-1897-3p, mmu-miR-1897-5p, mmu-miR-18a-3p, mmu-miR-18a-5p, mmu-miR-18b-3p, mmu-miR-18b-5p, mmu-miR-191-3p, mmu-miR-191-5p, mmu-miR-1929-3p, mmu-miR-1929-5p, mmu-miR-1934-3p, mmu-miR-1934-5p, mmu-miR-193b-3p, mmu-miR-193b-5p, mmu-miR-194-5p, mmu-miR-1941-3p, mmu-miR-1941-5p, mmu-miR-1943-3p, mmu-miR-1943-5p, mmu-miR-1947-3p, mmu-miR-1947-5p, mmu-miR-1955-3p,
mmu-miR-1955-5p, mmu-miR-1957a, mmu-miR-1966-3p, mmu-miR-1966-5p, mmu-miR-1968-3p, mmu-miR-1968-5p, mmu-miR-196a-1-3p, mmu-miR-196a-5p, mmu-miR-1982-5p, mmu-miR-1982.1-3p, mmu-miR-1982.2-3p, mmu-miR-19a-3p, mmu-miR-19a-5p, mmu-miR-19b-1-5p, mmu-miR-19b-2-5p, mmu-miR-19b-3p, mmu-miR-1a-2-5p, mmu-miR-1a-3p, mmu-miR-200a-3p, mmu-miR-200a-5p, mmu-miR-200b-3p, mmu-miR-200b-5p, mmu-miR-20a-3p, mmu-miR-20a-5p, mmu-miR-20b-3p,
mmu-miR-20b-5p, mmu-miR-214-3p, mmu-miR-214-5p, mmu-miR-216a-3p, mmu-miR-216a-5p, mmu-miR-217-3p, mmu-miR-217-5p, mmu-miR-21a-3p, mmu-miR-21a-5p, mmu-miR-22-3p, mmu-miR-22-5p, mmu-miR-25-3p, mmu-miR-25-5p, mmu-miR-26b-3p, mmu-miR-26b-5p, mmu-miR-299a-3p, mmu-miR-299a-5p, mmu-miR-301a-3p, mmu-miR-301a-5p, mmu-miR-3057-3p, mmu-miR-3057-5p, mmu-miR-3058-3p, mmu-miR-3058-5p, mmu-miR-3062-3p, mmu-miR-3062-5p,
mmu-miR-3069-3p, mmu-miR-3069-5p, mmu-miR-3071-3p, mmu-miR-3071-5p, mmu-miR-3073b-3p, mmu-miR-3073b-5p, mmu-miR-3075-3p, mmu-miR-3075-5p, mmu-miR-3077-3p, mmu-miR-3077-5p, mmu-miR-3078-3p, mmu-miR-3078-5p, mmu-miR-3080-3p, mmu-miR-3080-5p, mmu-miR-3087-3p, mmu-miR-3087-5p, mmu-miR-3093-3p, mmu-miR-3093-5p, mmu-miR-3096a-3p, mmu-miR-3096a-5p, mmu-miR-3097-3p, mmu-miR-3097-5p, mmu-miR-3098-3p, mmu-miR-3098-5p, mmu-miR-3099-3p,
mmu-miR-3099-5p, mmu-miR-3100-3p, mmu-miR-3100-5p, mmu-miR-3105-3p, mmu-miR-3105-5p, mmu-miR-3107-3p, mmu-miR-3107-5p, mmu-miR-3112-5p, mmu-miR-320-3p, mmu-miR-320-5p, mmu-miR-326-3p, mmu-miR-326-5p, mmu-miR-33-3p, mmu-miR-33-5p, mmu-miR-340-3p, mmu-miR-340-5p, mmu-miR-342-3p, mmu-miR-342-5p, mmu-miR-344c-3p, mmu-miR-344c-5p, mmu-miR-344e-3p, mmu-miR-344e-5p, mmu-miR-344h-3p, mmu-miR-344h-5p, mmu-miR-3471,
mmu-miR-350-3p, mmu-miR-350-5p, mmu-miR-3572-3p, mmu-miR-3572-5p, mmu-miR-363-3p, mmu-miR-363-5p, mmu-miR-365-1-5p, mmu-miR-365-3p, mmu-miR-370-3p, mmu-miR-370-5p, mmu-miR-375-3p, mmu-miR-375-5p, mmu-miR-379-3p, mmu-miR-379-5p, mmu-miR-382-3p, mmu-miR-382-5p, mmu-miR-411-3p, mmu-miR-411-5p, mmu-miR-423-3p, mmu-miR-423-5p, mmu-miR-425-3p, mmu-miR-425-5p, mmu-miR-429-3p, mmu-miR-429-5p, mmu-miR-452-3p,
mmu-miR-452-5p, mmu-miR-463-3p, mmu-miR-463-5p, mmu-miR-466b-3p, mmu-miR-466b-5p, mmu-miR-466m-3p, mmu-miR-466m-5p, mmu-miR-467a-3p, mmu-miR-467a-5p, mmu-miR-468-3p, mmu-miR-468-5p, mmu-miR-470-3p, mmu-miR-470-5p, mmu-miR-483-3p, mmu-miR-483-5p, mmu-miR-485-3p, mmu-miR-485-5p, mmu-miR-486-3p, mmu-miR-486-5p, mmu-miR-490-3p, mmu-miR-490-5p, mmu-miR-491-3p, mmu-miR-491-5p, mmu-miR-496a-3p, mmu-miR-496a-5p,
mmu-miR-499-3p, mmu-miR-499-5p, mmu-miR-505-3p, mmu-miR-505-5p, mmu-miR-5107-3p, mmu-miR-5107-5p, mmu-miR-5109, mmu-miR-511-3p, mmu-miR-511-5p, mmu-miR-5132-3p, mmu-miR-5132-5p, mmu-miR-5615-3p, mmu-miR-5615-5p, mmu-miR-5620-3p, mmu-miR-5620-5p, mmu-miR-5624-3p, mmu-miR-5624-5p, mmu-miR-598-3p, mmu-miR-598-5p, mmu-miR-6537-3p, mmu-miR-6537-5p, mmu-miR-668-3p, mmu-miR-668-5p, mmu-miR-669a-3p, mmu-miR-669a-5p,
mmu-miR-675-3p, mmu-miR-675-5p, mmu-miR-676-3p, mmu-miR-676-5p, mmu-miR-680, mmu-miR-684, mmu-miR-692, mmu-miR-702-3p, mmu-miR-702-5p, mmu-miR-708-3p, mmu-miR-708-5p, mmu-miR-741-3p, mmu-miR-741-5p, mmu-miR-7a-2-3p, mmu-miR-7a-5p, mmu-miR-802-3p, mmu-miR-802-5p, mmu-miR-871-3p, mmu-miR-871-5p, mmu-miR-872-3p, mmu-miR-872-5p, mmu-miR-874-3p, mmu-miR-874-5p, mmu-miR-878-3p, mmu-miR-878-5p,
mmu-miR-880-3p, mmu-miR-880-5p, mmu-miR-881-3p, mmu-miR-881-5p, mmu-miR-9-3p, mmu-miR-9-5p, mmu-miR-92a-1-5p, mmu-miR-92a-2-5p, mmu-miR-92a-3p, mmu-miR-93-3p, mmu-miR-93-5p, mmu-miR-96-3p, mmu-miR-96-5p, Morc4, Msra, Mss51, Mtap, Mttp, Mybphl, Mycn, Myl2, Myo3b, Myog, Mzt1, Nags,
Napsa, Ncaph, Nckap5, Nek7, Nemp2, Nfatc4, Nfib, Nfix, Nkx6-2, Nlgn2, Npffr2, Nprl2, Nr1h3, Nr1h4, Nr2f2, Nr3c1, Nr4a2, Nras, Nrxn3, Olfm4, Or10ad1c, Or11q2, Or1b1, Or2at1, Or4c126,
Orc4, Otog, Otop2, Otud7b, Otx1, Ovch2, P2rx5, Pals2, Panx3, Pard3b, Pax9, Pbx3, Pcbd1, Pcbd2, Pcdh20, Pcdh9, Pcdhb19, Pcdhga10, Pcdhgb6, Pcsk9, Pde1a, Pdgfra, Per1, Phf21a, Phxr4,
Pigr, Pik3r1, Pitrm1, Pkhd1, Pla1a, Pla2g2c, Plekha6, Plekhg3, Plpp6, Plxna4os1, Pou1f1, Pou2f1, Pou4f1, Ppara, Ppargc1a, Ppp1r10, Ppp1r18, Ppp4r3c2, Prdm12, Prdm13, Prickle1, Proc, Prodh2, Ptbp3, Ptgs2os,
Puf60, Qki, Rab38, Rab3ip, Rad9b, Rag1, Ralyl, Rassf7, Rbm22, Rbmx2, Rcan2, Rergl, Retn, Rhbdd1, Rhbg, Rnf111, Rnf186, Rpe, Rpl32l, Rreb1, Rwdd3, S100g, Sat2, Satb1, Scai,
Scn2b, Scoc, Selenos, Sema3a, Sema3d, Sema5a, Serpina1e, Serpina7, Serpinf2, Sfta2, Sgcb, Sgk2, Shkbp1, Shq1, Siah1b, Sir2l1, Sirt1, Sirt3, Slc12a1, Slc13a1, Slc16a7, Slc23a1, Slc26a3, Slc2a2, Slc30a8,
Slc37a4, Slc39a14, Slc44a1, Slc5a2, Slc6a5, Slc7a13, Slco1b2, Slco4c1, Slf2, Slx4ip, Smc6, Smdt1, Smoc1, Snord66, Snx21, Snx4, Sox6, Sp9, Spata22, Spink1, Spink5, Spon1, Sptssb, Srsf11, Sst,
Stat5b, Steap2, Stk39, Stra8, Stt3b, Supt16, Taar4, Tacc2, Tagap, Tars2, Tas2r135, Tbc1d1, Tbl1x, Tbx2, Tbxas1, Tcea3, Tcp11, Terb1, Tes, Tex16, Thbs1, Tifa, Tinag, Tlcd1, Tle3,
Tle4, Tmbim6, Tmcc2, Tmco5a, Tmem218, Tmem229b, Tmem252, Tmem52b, Tmem72, Tmem86b, Tmem9, Tmod1, Tmprss11e, Tmprss11g, Trex2, Trp53inp2, Tshz1, Ttc36, Ttc9c, Ttr, Txndc16, Tyro3, Ube2e1, Ube2h, Umod,
Unc50, Upp2, Usp3, Utp4, Vcpkmt, Vgll3, Vmo1, Vwa7, Wbp4, Wdr27, Wdr95, Wfdc9, Wrap73, Xylb, Yy2, Zbtb44, Zc3h11d, Zc3h12b, Zeb2, Zfat, Zfp281, Zfp282, Zfp462, Zfp511, Zfp609,
Zfyve1, Zmynd8, Zzz3
